stress response to metal ion
Rattus norvegicus, Gene Ontology annotations

Any process that results in a change in state or activity of a cell or an organism (in terms of movement, secretion, enzyme production, gene expression, etc.) as a result of a disturbance in organismal or cellular homeostasis caused by a metal ion stimulus.

Identifier: GO:0097501
Synonyms: response to metal ion stress
Parent terms: is a response to stress; is a response to metal ion
Child terms with annotated genes: stress response to copper ion (8); stress response to cadmium ion (5); stress response to zinc ion (2)
Aspect: biological process
Evidence codes: IEP expression pattern

Genes annotated directly (1):
- Hspa5 (heat shock protein family A (Hsp70) member 5): involved in, IEP PMID:17915553

Further genes annotated to more specific terms (13):
- Mt3 (metallothionein 3)
- Slc39a8 (solute carrier family 39 member 8)
- Muc2 (mucin 2, oligomeric mucus/gel-forming)
- Slc11a1 (solute carrier family 11 member 1)
- Mt2 (metallothionein 2)
- Mt4 (metallothionein 4)
- Atp7b (ATPase copper transporting beta)
- Slc30a1 (solute carrier family 30 member 1)
- Slc30a10 (solute carrier family 30, member 10)
- Mt1a (metallothionein 1a)
- Atp7a (ATPase copper transporting alpha)
- Park7 (Parkinsonism associated deglycase)
- Abcb6 (ATP binding cassette subfamily B member 6)
